# Fazio Londe syndrome

Organism: Homo sapiens
Source: Enrichr library Rare Diseases AutoRIF Gene Lists
Set type: genes associated with a disease
Resource: https://amp.pharm.mssm.edu/geneshot/

Genes (86):
CRP SLC52A3 TRH AVP SPAST ARC POR MADD VAPB VHL LRP4 RAN UCP3 KIF5A CCK SLC52A1 SCD STH SLC5A3 C9orf72 SOD1 NPC1 PMP22 HEBP1 SLC5A2
IGLON5 NAIP UBQLN1 TTR BOLL AAAS AMN PSEN1 RFT1 MOK CBS REEP1 VIP MYL4 UBQLN2 KY HLA-B GAL GPT GNAS AFP ADM GFAP CASP3 NOTO
HLA-DRB1 PRKN KEAP1 ABR MSN HLA-DQB1 SLA NFE2L2 NPC2 ECD POMC MUSK CPM APOE SLC52A2 SRM SMN1 KIFAP3 IL6 HLA-A RHO BCR AGA BSN NODAL
MT-ATP6 ADAR ADARB1 FUS GSTP1 ABCB4 GSN GSC CD4 PML ATXN1
